Gene set: regulation of RNA splicing (GO:0043484)
Species: Caenorhabditis elegans
Database: WormEnrichr library Coexpression Predicted GO Biological Process 2018
Set type: genes predicted for the term from their co-expression with genes already linked to it

Genes (86):
abts-3, acy-1, acy-3, aex-3, alg-1, asd-2, atgp-1, B0198.3, bicd-1, blmp-1, bug-1, camt-1, che-2, cka-2, cmk-1, cpna-5, deb-1, dep-1, dlk-1, dre-1, eff-1, efn-2, egl-15, egl-19, egl-30,
egl-44, exc-5, exc-7, F43B10.1, F54D1.6, frm-2, frm-3, ftt-2, gid-2, hif-1, hlb-1, hlh-30, iff-2, ikb-1, jnk-1, jph-1, kin-2, kin-29, klc-2, ldb-1, lgc-39, lin-11, lin-2, lrch-1, mab-31,
marc-5, mlk-1, nhr-3, nhx-5, nsy-4, pde-4, peb-1, plc-1, plx-2, rrc-1, sem-4, shn-1, slo-1, snf-1, soc-2, sup-37, syd-1, tax-6, toca-1, tpa-1, uig-1, unc-115, unc-14, unc-3, unc-36,
unc-43, unc-49, unc-53, unc-64, unc-83, unc-86, vab-3, vab-9, vhp-1, zag-1, ZC190.4
